biosynthetic process
Candida dubliniensis CD36, Gene Ontology annotations

A cellular process consisting of the biochemical pathways by which a living organism synthesizes chemical substances. This typically represents the energy-requiring part of metabolism in which simpler substances are transformed into more complex ones.

Identifier: GO:0009058
Synonyms: anabolism; biosynthesis; synthesis
Parent terms: is a metabolic process
Child terms with annotated genes: lipid biosynthetic process (51); amino acid biosynthetic process (31); macromolecule biosynthetic process (645); nucleoside triphosphate biosynthetic process (3); deoxyribonucleoside diphosphate biosynthetic process (2); deoxyribonucleotide biosynthetic process (1); amine biosynthetic process (1); carbohydrate biosynthetic process (11); tetrapyrrole biosynthetic process (9); nucleobase-containing compound biosynthetic process (280); modified amino acid biosynthetic process (10); hormone biosynthetic process (1); pteridine-containing compound biosynthetic process (7); flavin-containing compound biosynthetic process (1); metabolic compound salvage (7); sulfur compound biosynthetic process (18); small molecule biosynthetic process (68); nucleobase biosynthetic process (7); aldehyde biosynthetic process (5); phytochelatin biosynthetic process (1); purine-containing compound biosynthetic process (25); pyridine-containing compound biosynthetic process (10); pyrimidine-containing compound biosynthetic process (13); organophosphate biosynthetic process (60); carbohydrate derivative biosynthetic process (64)
Aspect: biological process
Further genes annotated only to more specific terms: 797
Evidence codes: IEA electronic annotation

Genes annotated directly: acts upstream of or within, IEA (37):
CD36_10900, CD36_24110, GCD1, HIS5, CD36_80880, ARO9, LCB2, ARO4, GCD6, PCT1, CD36_17720, CD36_25150, CD36_65240, AAT21, FMT1, PAN6, ARO8, ABZ1, AAT1, ALT1, CD36_25480, CD36_19030, ERG9, MUQ1, MET2,
ARO3, SRB1, CD36_17430, CD36_34230, CD36_71120, HEM1, ADE8, CD36_33630, AAT22, PSA2, CD36_63680, TRP2
